GO term: arachidonate 15-lipoxygenase activity
Species: Homo sapiens
Database: Gene Ontology annotations
Description: Catalysis of the reaction: arachidonate + O2 = (5Z,8Z,11Z,13E)-(15S)-15-hydroperoxyicosa-5,8,11,13-tetraenoate.
Identifier: GO:0050473
Parent terms: is a oxidoreductase activity, acting on single donors with incorporation of molecular oxygen, incorporation of two atoms of oxygen
Aspect: molecular function
Evidence codes: EXP inferred from experiment; IBA biological aspect of ancestor; IDA direct assay; IEA electronic annotation; NAS non-traceable author statement; TAS traceable author statement

Genes annotated directly (3):
- ALOX12 (arachidonate 12-lipoxygenase, 12S type): enables, IDA PMID:17493578; IDA PMID:18311922; IEA; IBA
- ALOX15 (arachidonate 15-lipoxygenase): enables, IDA PMID:17052953; IDA PMID:1944593; IDA PMID:24282679; NAS PMID:3202857; 4 more
- ALOX15B (arachidonate 15-lipoxygenase type B): enables, IDA PMID:10542053; IDA PMID:10625675; IDA PMID:11956198; EXP PMID:12704195; 9 more
